serine-type endopeptidase activity
Homo sapiens, Harmonizome dataset GO Molecular Function Annotations

Catalysis of the hydrolysis of internal, alpha-peptide bonds in a polypeptide chain by a catalytic mechanism that involves a catalytic triad consisting of a serine nucleophile that is activated by a proton relay involving an acidic residue (e.g. aspartate or glutamate) and a basic residue (usually histidine). (Gene Ontology, GO_0004252)

Link: http://amigo.geneontology.org/amigo/term/GO:0004252
Set type: molecular function
Association: gene-molecular function associations from curated gene annotations
Measurement: association by literature curation

Genes (146):
- HTRA1 (HtrA serine peptidase 1)
- PRSS45P (serine protease 45, pseudogene)
- RHBDL2 (rhomboid like 2)
- CTSC (cathepsin C)
- CTSG (cathepsin G)
- KLK9 (kallikrein related peptidase 9)
- F10 (coagulation factor X)
- CFI (complement factor I)
- F9 (coagulation factor IX)
- TPSAB1 (tryptase alpha/beta 1)
- C1R (complement C1r)
- TMPRSS9 (transmembrane serine protease 9)
- PRSS42P (serine protease 42, pseudogene)
- F8 (coagulation factor VIII)
- KLK6 (kallikrein related peptidase 6)
- KLK11 (kallikrein related peptidase 11)
- TMPRSS13 (transmembrane serine protease 13)
- HGF (hepatocyte growth factor)
- HPN (hepsin)
- PRSS38 (serine protease 38)
- RHBDD2 (rhomboid domain containing 2)
- FURIN (furin, paired basic amino acid cleaving enzyme)
- PRSS53 (serine protease 53)
- CFD (complement factor D)
- CTRL (chymotrypsin like)
- PLAT (plasminogen activator, tissue type)
- LONP2 (lon peptidase 2, peroxisomal)
- TPP1 (tripeptidyl peptidase 1)
- ACR (acrosin)
- PRSS22 (serine protease 22)
- MASP1 (MBL associated serine protease 1)
- PRSS1 (serine protease 1)
- PRSS58 (serine protease 58)
- PCSK2 (proprotein convertase subtilisin/kexin type 2)
- KLK4 (kallikrein related peptidase 4)
- HABP2 (hyaluronan binding protein 2)
- PRSS27 (serine protease 27)
- TMPRSS11F (transmembrane serine protease 11F)
- GZMB (granzyme B)
- C1RL (complement C1r subcomponent like)
- PRSS8 (serine protease 8)
- TMPRSS11B (transmembrane serine protease 11B)
- MMP8 (matrix metallopeptidase 8)
- HTRA4 (HtrA serine peptidase 4)
- TPSD1 (tryptase delta 1)
- LONP1 (lon peptidase 1, mitochondrial)
- HTRA2 (HtrA serine peptidase 2)
- ST14 (ST14 transmembrane serine protease matriptase)
- GZMK (granzyme K)
- TMPRSS15 (transmembrane serine protease 15)
- KLK2 (kallikrein related peptidase 2)
- TMPRSS3 (transmembrane serine protease 3)
- F2 (coagulation factor II, thrombin)
- KLK5 (kallikrein related peptidase 5)
- TMPRSS12 (transmembrane serine protease 12)
- PRSS33 (serine protease 33)
- TMPRSS7 (transmembrane serine protease 7)
- CELA1 (chymotrypsin like elastase 1)
- F12 (coagulation factor XII)
- CELA3B (chymotrypsin like elastase 3B)
- PRSS57 (serine protease 57)
- LTF (lactotransferrin)
- KLK15 (kallikrein related peptidase 15)
- GZMH (granzyme H)
- CFB (complement factor B)
- CTRB2 (chymotrypsinogen B2)
- GZMA (granzyme A)
- DPP4 (dipeptidyl peptidase 4)
- TMPRSS4 (transmembrane serine protease 4)
- HGFAC (HGF activator)
- TMPRSS6 (transmembrane serine protease 6)
- PROZ (protein Z, vitamin K dependent plasma glycoprotein)
- KLK10 (kallikrein related peptidase 10)
- MST1 (macrophage stimulating 1)
- PRSS56 (serine protease 56)
- TYSND1 (trypsin like peroxisomal matrix peptidase 1)
- PRSS37 (serine protease 37)
- PREP (prolyl endopeptidase)
- PCSK1 (proprotein convertase subtilisin/kexin type 1)
- F11 (coagulation factor XI)
- PARL (presenilin associated rhomboid like)
- APEH (acylaminoacyl-peptide hydrolase)
- PRSS21 (serine protease 21)
- CORIN (corin, serine peptidase)
- PRSS55 (serine protease 55)
- TMPRSS2 (transmembrane serine protease 2)
- MMP2 (matrix metallopeptidase 2)
- RHBDL1 (rhomboid like 1)
- HTRA3 (HtrA serine peptidase 3)
- KLK3 (kallikrein related peptidase 3)
- PCSK4 (proprotein convertase subtilisin/kexin type 4)
- PCSK7 (proprotein convertase subtilisin/kexin type 7)
- TPP2 (tripeptidyl peptidase 2)
- PCSK9 (proprotein convertase subtilisin/kexin type 9)
- TMPRSS11A (transmembrane serine protease 11A)
- KLKB1 (kallikrein B1)
- TMPRSS5 (transmembrane serine protease 5)
- PRSS36 (serine protease 36)
- RHBDF2 (rhomboid 5 homolog 2)
- PRSS3 (serine protease 3)
- RHBDF1 (rhomboid 5 homolog 1)
- TMPRSS11D (transmembrane serine protease 11D)
- PLAU (plasminogen activator, urokinase)
- FAP (fibroblast activation protein alpha)
- F7 (coagulation factor VII)
- PRSS12 (serine protease 12)
- C1S (complement C1s)
- MBTPS1 (membrane bound transcription factor peptidase, site 1)
- KLK14 (kallikrein related peptidase 14)
- F5 (coagulation factor V)
- RHBDD1 (rhomboid domain containing 1)
- OVCH1 (ovochymase 1)
- PRSS41 (serine protease 41)
- CELA2A (chymotrypsin like elastase 2A)
- MST1L (macrophage stimulating 1 like (pseudogene))
- KLK1 (kallikrein 1)
- GZMM (granzyme M)
- PROC (protein C, inactivator of coagulation factors Va and VIIIa)
- PRSS46P (serine protease 46, pseudogene)
- KLK13 (kallikrein related peptidase 13)
- PRTN3 (proteinase 3)
- TPSG1 (tryptase gamma 1)
- PLG (plasminogen)
- CELA2B (chymotrypsin like elastase 2B)
- PCSK6 (proprotein convertase subtilisin/kexin type 6)
- KLK12 (kallikrein related peptidase 12)
- PRSS2 (serine protease 2)
- CLPP (caseinolytic mitochondrial matrix peptidase proteolytic subunit)
- KLK7 (kallikrein related peptidase 7)
- PRSS54 (serine protease 54)
- RHBDL3 (rhomboid like 3)
- KLK8 (kallikrein related peptidase 8)
- PREPL (prolyl endopeptidase like)
- C2 (complement C2)
- MASP2 (MBL associated serine protease 2)
- PRSS48 (serine protease 48)
- PCSK5 (proprotein convertase subtilisin/kexin type 5)
- CTRC (chymotrypsin C)
- CMA1 (chymase 1)
- RHBDD3 (rhomboid domain containing 3)
- PRSS50 (serine protease 50)
- ELANE (elastase, neutrophil expressed)
- CELA3A (chymotrypsin like elastase 3A)
- TMPRSS11E (transmembrane serine protease 11E)
- AZU1 (azurocidin 1)
- CTSH (cathepsin H)
